Fibular torsion
Homo sapiens, Human Phenotype Ontology gene annotations

Excessively rotated (also called torsion) position of the fibula (calf bone). An increased external rotation of the fibula in the incisura tibiofibularis of more than 5 degrees may lead to an increased pressure and will negatively affect the cartilage.

Identifier: HP:6000921
Synonyms: Fibular rotation
Parent terms: is a Abnormal fibula morphology

Genes with this phenotype in their diseases (1):
- GDF5 (growth differentiation factor 5): acromesomelic dysplasia 2A (OMIM:200700)
